# 9-Anthracenemethanol

Organism: Homo sapiens
Source: DSigDB
Evidence: PubChem bioassay activity

Targets (1):
- ESR1 (estrogen receptor 1): Potency 54.6489 uM
